Organism: Caenorhabditis elegans
Source: WormEnrichr library GO Biological Process 2018
Set type: genes annotated to a Gene Ontology biological process

Genes (14):
- asna-1 (ATPase asna-1)
- cee-1 (Get4 family protein)
- epg-3 (Ectopic P granules protein 3;Transmembrane protein 49)
- farl-11 (DUF3402 domain-containing protein;Far11/STRP C-terminal domain-containing protein)
- gbf-1 (Golgi-specific brefeldin A-resistance guanine nucleotide exchange factor 1 homolog)
- hut-1 (UAA transporter)
- ile-1 (L-type lectin-like domain-containing protein)
- ile-2 (L-type lectin-like domain-containing protein)
- lnp-1 (Endoplasmic reticulum junction formation protein lunapark;Endoplasmic reticulum junction formation protein lunapark-1)
- lpin-1 (LNS2/PITP domain-containing protein)
- ostd-1 (Dolichyl-diphosphooligosaccharide--protein glycosyltransferase subunit 2)
- sec-16A.1 (Protein transport protein sec-16A.1)
- sec-16A.2 (Protein transport protein sec16)
- sec-31 (WD_REPEATS_REGION domain-containing protein)

Set: endoplasmic reticulum organization (GO:0007029)
